maleylacetoacetate isomerase activity
Sus scrofa, Gene Ontology annotations

Catalysis of the reaction: 4-maleylacetoacetate = 4-fumarylacetoacetate.

Identifier: GO:0016034
Parent terms: is a cis-trans isomerase activity
Aspect: molecular function
Evidence codes: IEA electronic annotation

Genes annotated directly (1):
- GSTZ1 (glutathione S-transferase zeta 1): enables, IEA
